thyroid
Homo sapiens, miEAA, TissueAtlas mature

microRNAs (897):
hsa-miR-873-5p, hsa-miR-205-5p, hsa-miR-4280, hsa-miR-520f-3p, hsa-miR-4778-5p, hsa-miR-4697-3p, hsa-miR-1268b, hsa-miR-4785, hsa-miR-22-3p, hsa-miR-3651, hsa-miR-30e-3p, hsa-miR-30a-5p, hsa-miR-194-5p, hsa-miR-3138, hsa-miR-4770, hsa-miR-378c, hsa-miR-6507-3p, hsa-miR-605-5p, hsa-miR-542-3p, hsa-miR-130b-5p, hsa-miR-1268a, hsa-miR-24-3p, hsa-miR-454-5p, hsa-miR-4274, hsa-miR-454-3p,
hsa-miR-4728-5p, hsa-miR-1306-3p, hsa-miR-557, hsa-miR-5090, hsa-miR-371a-5p, hsa-miR-142-5p, hsa-miR-5006-5p, hsa-let-7e-3p, hsa-miR-3161, hsa-miR-2392, hsa-miR-129-1-3p, hsa-miR-520g-3p, hsa-miR-374c-5p, hsa-miR-6717-5p, hsa-miR-297, hsa-miR-4659a-3p, hsa-miR-1247-3p, hsa-miR-4648, hsa-miR-200c-3p, hsa-miR-4787-5p, hsa-miR-3925-5p, hsa-miR-4538, hsa-miR-28-5p, hsa-miR-301b-3p, hsa-miR-3150b-5p,
hsa-miR-3194-5p, hsa-miR-1246, hsa-miR-125b-2-3p, hsa-miR-139-5p, hsa-miR-4462, hsa-miR-211-3p, hsa-miR-449c-3p, hsa-miR-1229-5p, hsa-miR-1237-3p, hsa-miR-6124, hsa-miR-4746-3p, hsa-miR-628-5p, hsa-miR-708-5p, hsa-miR-4689, hsa-miR-1233-5p, hsa-miR-455-3p, hsa-miR-548b-3p, hsa-miR-3923, hsa-miR-4655-3p, hsa-miR-532-3p, hsa-miR-3163, hsa-miR-15a-5p, hsa-miR-4516, hsa-miR-526b-5p, hsa-miR-1260b,
hsa-miR-548g-3p, hsa-miR-521, hsa-miR-6073, hsa-miR-513c-5p, hsa-miR-148b-3p, hsa-miR-501-5p, hsa-miR-9-3p, hsa-miR-1296-5p, hsa-miR-3960, hsa-miR-5196-5p, hsa-miR-3064-5p, hsa-miR-516a-5p, hsa-miR-3940-5p, hsa-miR-181a-5p, hsa-miR-29a-5p, hsa-miR-377-3p, hsa-miR-484, hsa-miR-4763-5p, hsa-miR-4481, hsa-miR-181b-5p, hsa-miR-574-3p, hsa-miR-3614-5p, hsa-miR-342-5p, hsa-let-7b-3p, hsa-miR-4260,
hsa-miR-324-5p, hsa-miR-3663-3p, hsa-miR-365a-5p, hsa-miR-1-3p, hsa-miR-4482-3p, hsa-miR-5010-5p, hsa-miR-4515, hsa-miR-3121-3p, hsa-miR-363-3p, hsa-miR-361-3p, hsa-miR-4750-5p, hsa-miR-933, hsa-miR-3663-5p, hsa-miR-874-3p, hsa-miR-664a-5p, hsa-miR-200b-3p, hsa-miR-3675-3p, hsa-let-7b-5p, hsa-miR-26b-3p, hsa-miR-4429, hsa-miR-218-5p, hsa-miR-4269, hsa-miR-3714, hsa-miR-1285-3p, hsa-miR-4534,
hsa-miR-3679-3p, hsa-miR-4725-3p, hsa-miR-3907, hsa-miR-4442, hsa-miR-4468, hsa-miR-6165, hsa-miR-192-5p, hsa-miR-424-5p, hsa-miR-338-3p, hsa-miR-99b-3p, hsa-miR-378a-5p, hsa-miR-4784, hsa-miR-20a-3p, hsa-miR-4734, hsa-miR-423-5p, hsa-miR-1909-5p, hsa-miR-485-3p, hsa-miR-124-3p, hsa-miR-4493, hsa-miR-4694-5p, hsa-miR-19b-3p, hsa-miR-1470, hsa-miR-1185-1-3p, hsa-miR-4636, hsa-miR-4446-3p,
hsa-let-7f-5p, hsa-miR-338-5p, hsa-miR-518b, hsa-miR-4530, hsa-miR-520b-3p, hsa-miR-4740-5p, hsa-miR-769-3p, hsa-miR-10b-5p, hsa-miR-4647, hsa-miR-1249-3p, hsa-miR-4695-5p, hsa-miR-3713, hsa-miR-4497, hsa-miR-361-5p, hsa-miR-4304, hsa-miR-548aq-5p, hsa-miR-4463, hsa-miR-675-3p, hsa-miR-16-5p, hsa-miR-1181, hsa-miR-539-5p, hsa-miR-652-3p, hsa-miR-876-5p, hsa-miR-4314, hsa-miR-5681b,
hsa-miR-186-3p, hsa-miR-1303, hsa-miR-5572, hsa-miR-4646-5p, hsa-miR-563, hsa-miR-4787-3p, hsa-miR-23a-3p, hsa-miR-4776-5p, hsa-miR-518c-5p, hsa-miR-615-3p, hsa-miR-30c-5p, hsa-miR-6512-5p, hsa-miR-3620-3p, hsa-miR-5190, hsa-miR-520c-3p, hsa-miR-133a-3p, hsa-miR-4749-3p, hsa-miR-3650, hsa-miR-1587, hsa-miR-29c-3p, hsa-miR-630, hsa-miR-502-5p, hsa-miR-4721, hsa-miR-6089, hsa-miR-493-3p,
hsa-miR-483-5p, hsa-miR-3158-5p, hsa-miR-136-3p, hsa-miR-4745-5p, hsa-miR-1238-3p, hsa-miR-1238-5p, hsa-miR-197-3p, hsa-miR-4522, hsa-miR-664b-3p, hsa-miR-224-5p, hsa-miR-4328, hsa-miR-30e-5p, hsa-miR-196b-5p, hsa-miR-634, hsa-miR-335-3p, hsa-miR-610, hsa-miR-188-5p, hsa-miR-18b-5p, hsa-miR-4531, hsa-miR-27a-3p, hsa-miR-4676-5p, hsa-miR-4298, hsa-miR-4763-3p, hsa-miR-4485-3p, hsa-miR-1255b-2-3p,
hsa-miR-6508-5p, hsa-miR-4725-5p, hsa-miR-4253, hsa-miR-4672, hsa-miR-512-3p, hsa-miR-3156-5p, hsa-miR-5194, hsa-miR-4665-3p, hsa-miR-214-3p, hsa-miR-602, hsa-miR-19a-3p, hsa-miR-3184-3p, hsa-miR-132-3p, hsa-miR-3132, hsa-miR-1281, hsa-miR-370-3p, hsa-miR-5708, hsa-miR-4673, hsa-miR-4327, hsa-miR-548x-3p, hsa-miR-3660, hsa-miR-130a-3p, hsa-miR-3621, hsa-miR-3190-3p, hsa-miR-6500-5p,
hsa-miR-548q, hsa-miR-636, hsa-miR-711, hsa-miR-3937, hsa-miR-4458, hsa-miR-766-3p, hsa-miR-3121-5p, hsa-miR-548az-5p, hsa-miR-4300, hsa-miR-652-5p, hsa-miR-92a-3p, hsa-miR-193a-3p, hsa-miR-4749-5p, hsa-miR-2276-3p, hsa-miR-3141, hsa-miR-4731-3p, hsa-miR-519e-5p, hsa-miR-1228-5p, hsa-miR-4644, hsa-miR-4773, hsa-miR-4697-5p, hsa-miR-500b-5p, hsa-miR-548c-3p, hsa-miR-4514, hsa-miR-520e-3p,
hsa-miR-1180-3p, hsa-miR-320d, hsa-miR-25-3p, hsa-miR-223-3p, hsa-miR-5703, hsa-miR-4685-5p, hsa-miR-5195-5p, hsa-miR-193b-3p, hsa-miR-195-5p, hsa-miR-4465, hsa-miR-520d-3p, hsa-miR-936, hsa-miR-4713-3p, hsa-miR-561-5p, hsa-miR-1290, hsa-miR-3940-3p, hsa-miR-4450, hsa-miR-4436b-3p, hsa-miR-564, hsa-miR-32-5p, hsa-miR-4716-5p, hsa-miR-378a-3p, hsa-miR-149-3p, hsa-miR-101-5p, hsa-miR-575,
hsa-miR-4483, hsa-miR-4299, hsa-miR-4456, hsa-miR-3202, hsa-miR-125a-5p, hsa-miR-648, hsa-miR-3689a-5p, hsa-miR-99b-5p, hsa-miR-154-5p, hsa-miR-6069, hsa-miR-4667-5p, hsa-miR-5571-5p, hsa-miR-4505, hsa-miR-4502, hsa-miR-4324, hsa-miR-3189-3p, hsa-miR-5003-3p, hsa-miR-4748, hsa-miR-181a-2-3p, hsa-miR-4257, hsa-miR-4322, hsa-miR-148a-3p, hsa-miR-595, hsa-miR-516b-5p, hsa-miR-299-5p,
hsa-miR-424-3p, hsa-miR-4313, hsa-miR-4652-3p, hsa-miR-6510-5p, hsa-miR-614, hsa-miR-3162-5p, hsa-miR-4281, hsa-miR-2116-3p, hsa-miR-202-3p, hsa-miR-30b-5p, hsa-miR-3654, hsa-miR-342-3p, hsa-miR-4535, hsa-miR-1234-3p, hsa-miR-4739, hsa-miR-767-3p, hsa-miR-378e, hsa-miR-4494, hsa-miR-34a-3p, hsa-miR-4642, hsa-let-7c-5p, hsa-miR-548aj-3p, hsa-miR-151a-3p, hsa-miR-4743-5p, hsa-miR-4788,
hsa-miR-21-3p, hsa-miR-1267, hsa-miR-3976, hsa-miR-663a, hsa-miR-4786-3p, hsa-miR-3934-5p, hsa-miR-1260a, hsa-miR-3171, hsa-miR-365b-5p, hsa-miR-17-5p, hsa-miR-4261, hsa-miR-4656, hsa-miR-4428, hsa-miR-15b-3p, hsa-miR-6722-3p, hsa-miR-9-5p, hsa-miR-654-3p, hsa-miR-150-3p, hsa-miR-3149, hsa-miR-151b, hsa-miR-4286, hsa-miR-6085, hsa-miR-3680-3p, hsa-miR-4660, hsa-miR-378i,
hsa-miR-3131, hsa-miR-518a-3p, hsa-miR-4444, hsa-miR-3187-3p, hsa-miR-99a-5p, hsa-miR-10b-3p, hsa-miR-892b, hsa-miR-146a-5p, hsa-miR-6514-3p, hsa-miR-34a-5p, hsa-miR-4753-5p, hsa-miR-4478, hsa-miR-4284, hsa-miR-4664-3p, hsa-miR-122-5p, hsa-miR-320c, hsa-miR-26a-2-3p, hsa-miR-184, hsa-miR-1288-3p, hsa-miR-3188, hsa-miR-4511, hsa-miR-495-3p, hsa-miR-186-5p, hsa-miR-629-3p, hsa-miR-4315,
hsa-miR-3180-3p, hsa-miR-122b-3p, hsa-miR-140-3p, hsa-miR-335-5p, hsa-miR-924, hsa-miR-136-5p, hsa-miR-127-3p, hsa-miR-3147, hsa-miR-4306, hsa-miR-3927-5p, hsa-miR-129-5p, hsa-miR-378d, hsa-miR-1972, hsa-miR-519d-3p, hsa-miR-4646-3p, hsa-miR-4800-5p, hsa-miR-374b-5p, hsa-miR-23c, hsa-miR-1469, hsa-miR-1183, hsa-miR-4758-3p, hsa-miR-500a-3p, hsa-miR-422a, hsa-miR-490-5p, hsa-miR-130b-3p,
hsa-miR-4486, hsa-miR-4682, hsa-miR-4290, hsa-miR-345-3p, hsa-miR-31-3p, hsa-miR-492, hsa-miR-4654, hsa-let-7f-1-3p, hsa-miR-155-5p, hsa-miR-185-5p, hsa-miR-4741, hsa-miR-378f, hsa-miR-3920, hsa-miR-1250-5p, hsa-let-7i-5p, hsa-miR-107, hsa-miR-1307-3p, hsa-miR-345-5p, hsa-miR-369-5p, hsa-miR-144-5p, hsa-miR-4666b, hsa-miR-7-5p, hsa-miR-1224-5p, hsa-miR-337-3p, hsa-miR-6507-5p,
hsa-miR-5739, hsa-miR-199b-5p, hsa-miR-30d-5p, hsa-miR-376c-3p, hsa-miR-320b, hsa-miR-221-5p, hsa-miR-6076, hsa-miR-6088, hsa-miR-4466, hsa-miR-4443, hsa-miR-200a-3p, hsa-miR-4421, hsa-miR-4317, hsa-miR-550a-5p, hsa-miR-3945, hsa-miR-4699-3p, hsa-miR-6075, hsa-miR-4323, hsa-miR-152-3p, hsa-miR-4769-3p, hsa-miR-500a-5p, hsa-miR-885-5p, hsa-miR-376c-5p, hsa-miR-5010-3p, hsa-miR-27b-3p,
hsa-miR-501-3p, hsa-miR-3137, hsa-miR-545-3p, hsa-miR-769-5p, hsa-miR-125b-5p, hsa-miR-3180-5p, hsa-miR-3187-5p, hsa-miR-1185-5p, hsa-miR-452-5p, hsa-miR-362-3p, hsa-miR-1207-5p, hsa-miR-3659, hsa-miR-3610, hsa-miR-4668-5p, hsa-miR-1236-5p, hsa-miR-20b-5p, hsa-miR-134-5p, hsa-miR-219a-5p, hsa-let-7d-5p, hsa-miR-190a-5p, hsa-miR-2053, hsa-miR-1973, hsa-miR-499a-5p, hsa-miR-766-5p, hsa-miR-4698,
hsa-miR-197-5p, hsa-miR-100-5p, hsa-miR-3195, hsa-miR-4690-5p, hsa-miR-4732-5p, hsa-miR-4251, hsa-miR-4649-3p, hsa-miR-3938, hsa-miR-671-5p, hsa-miR-191-3p, hsa-miR-378g, hsa-miR-502-3p, hsa-miR-654-5p, hsa-miR-1185-2-3p, hsa-miR-29b-3p, hsa-miR-3911, hsa-miR-200a-5p, hsa-miR-4669, hsa-miR-5001-5p, hsa-miR-518a-5p, hsa-miR-3190-5p, hsa-miR-376a-3p, hsa-miR-1279, hsa-miR-4436b-5p, hsa-miR-631,
hsa-miR-3196, hsa-miR-22-5p, hsa-miR-623, hsa-miR-129-2-3p, hsa-miR-670-5p, hsa-miR-421, hsa-miR-6074, hsa-miR-3127-5p, hsa-miR-937-3p, hsa-miR-7-1-3p, hsa-miR-143-5p, hsa-miR-144-3p, hsa-miR-204-5p, hsa-miR-556-3p, hsa-miR-194-3p, hsa-miR-6130, hsa-miR-1323, hsa-let-7d-3p, hsa-miR-29b-1-5p, hsa-miR-3198, hsa-miR-572, hsa-miR-195-3p, hsa-miR-548y, hsa-miR-4726-5p, hsa-miR-4447,
hsa-miR-4701-3p, hsa-miR-4476, hsa-miR-365a-3p, hsa-miR-1208, hsa-miR-4310, hsa-miR-340-5p, hsa-miR-425-3p, hsa-miR-2278, hsa-miR-106b-5p, hsa-miR-4793-5p, hsa-miR-4701-5p, hsa-miR-526b-3p, hsa-miR-4291, hsa-miR-23b-5p, hsa-let-7a-5p, hsa-miR-4755-3p, hsa-miR-2277-3p, hsa-miR-642a-3p, hsa-miR-206, hsa-miR-491-3p, hsa-miR-4634, hsa-miR-451b, hsa-miR-5189-5p, hsa-miR-17-3p, hsa-let-7i-3p,
hsa-miR-6084, hsa-miR-576-5p, hsa-miR-6724-5p, hsa-miR-29c-5p, hsa-miR-449b-3p, hsa-miR-6127, hsa-miR-514b-5p, hsa-miR-582-5p, hsa-miR-1227-5p, hsa-miR-135b-5p, hsa-miR-221-3p, hsa-miR-598-3p, hsa-miR-3622b-5p, hsa-miR-6503-3p, hsa-miR-6129, hsa-miR-98-3p, hsa-miR-181a-3p, hsa-miR-96-5p, hsa-miR-1304-3p, hsa-miR-548ai, hsa-miR-765, hsa-miR-3648, hsa-miR-5684, hsa-miR-429, hsa-miR-126-5p,
hsa-miR-187-5p, hsa-miR-3682-3p, hsa-miR-3646, hsa-miR-31-5p, hsa-miR-4758-5p, hsa-miR-1285-5p, hsa-miR-622, hsa-miR-1825, hsa-miR-432-5p, hsa-miR-3616-3p, hsa-miR-584-5p, hsa-miR-4793-3p, hsa-miR-3148, hsa-miR-6131, hsa-miR-5008-5p, hsa-miR-513b-5p, hsa-miR-212-3p, hsa-miR-517-5p, hsa-miR-494-3p, hsa-miR-449a, hsa-miR-550a-3-5p, hsa-miR-26a-5p, hsa-miR-3665, hsa-miR-4700-3p, hsa-miR-16-2-3p,
hsa-miR-451a, hsa-miR-664b-5p, hsa-miR-548ap-3p, hsa-miR-498-5p, hsa-miR-4688, hsa-miR-103a-3p, hsa-miR-193a-5p, hsa-miR-6083, hsa-miR-4640-5p, hsa-miR-505-3p, hsa-miR-450a-5p, hsa-miR-4507, hsa-miR-5195-3p, hsa-miR-199a-3p, hsa-miR-617, hsa-miR-6126, hsa-miR-326, hsa-miR-4753-3p, hsa-miR-6511b-3p, hsa-miR-199a-5p, hsa-miR-4714-5p, hsa-miR-4707-5p, hsa-miR-145-5p, hsa-miR-937-5p, hsa-miR-4496,
hsa-miR-101-3p, hsa-miR-3174, hsa-miR-4539, hsa-miR-151a-5p, hsa-miR-3125, hsa-miR-4449, hsa-miR-3613-5p, hsa-miR-662, hsa-miR-139-3p, hsa-miR-3692-5p, hsa-miR-4307, hsa-miR-138-5p, hsa-miR-142-3p, hsa-miR-4756-3p, hsa-miR-625-3p, hsa-let-7g-5p, hsa-miR-373-5p, hsa-miR-4632-5p, hsa-miR-6068, hsa-miR-215-5p, hsa-miR-3605-5p, hsa-miR-1915-3p, hsa-miR-5581-5p, hsa-miR-4455, hsa-miR-4271,
hsa-miR-3176, hsa-miR-6509-5p, hsa-miR-1237-5p, hsa-miR-149-5p, hsa-miR-4653-3p, hsa-miR-4259, hsa-miR-210-3p, hsa-miR-5585-3p, hsa-miR-1202, hsa-miR-122-3p, hsa-miR-202-5p, hsa-miR-6716-3p, hsa-miR-425-5p, hsa-miR-548am-5p, hsa-miR-23b-3p, hsa-miR-939-5p, hsa-miR-140-5p, hsa-miR-6133, hsa-miR-518e-5p, hsa-miR-376b-5p, hsa-let-7f-2-3p, hsa-miR-143-3p, hsa-miR-601, hsa-let-7a-3p, hsa-miR-3679-5p,
hsa-let-7e-5p, hsa-miR-4651, hsa-miR-34b-5p, hsa-miR-33a-5p, hsa-miR-1225-5p, hsa-miR-660-5p, hsa-miR-548m, hsa-miR-4769-5p, hsa-miR-203a-3p, hsa-miR-3155b, hsa-miR-3606-3p, hsa-miR-200b-5p, hsa-miR-196a-5p, hsa-miR-3926, hsa-miR-4640-3p, hsa-miR-331-3p, hsa-miR-4796-5p, hsa-miR-609, hsa-miR-625-5p, hsa-miR-146b-5p, hsa-miR-642b-3p, hsa-miR-135a-5p, hsa-miR-520a-3p, hsa-miR-18a-5p, hsa-miR-95-3p,
hsa-miR-583, hsa-miR-3162-3p, hsa-miR-329-3p, hsa-miR-6511b-5p, hsa-miR-548f-3p, hsa-miR-718, hsa-miR-548d-5p, hsa-miR-125a-3p, hsa-miR-4472, hsa-miR-4716-3p, hsa-miR-5088-5p, hsa-miR-302a-3p, hsa-miR-4488, hsa-miR-15b-5p, hsa-miR-371b-5p, hsa-miR-181d-5p, hsa-miR-1976, hsa-miR-126-3p, hsa-miR-3917, hsa-miR-887-3p, hsa-miR-3934-3p, hsa-miR-4270, hsa-miR-30c-1-3p, hsa-miR-24-1-5p, hsa-miR-4506,
hsa-miR-4775, hsa-miR-1275, hsa-miR-1471, hsa-miR-1282, hsa-miR-483-3p, hsa-miR-6511a-3p, hsa-miR-3185, hsa-miR-4638-5p, hsa-miR-4738-3p, hsa-miR-3154, hsa-miR-18b-3p, hsa-miR-1273c, hsa-miR-497-5p, hsa-miR-30a-3p, hsa-miR-660-3p, hsa-miR-34c-5p, hsa-miR-3689f, hsa-miR-4728-3p, hsa-miR-222-3p, hsa-miR-1291, hsa-miR-760, hsa-miR-6511a-5p, hsa-miR-4294, hsa-miR-141-3p, hsa-miR-145-3p,
hsa-miR-32-3p, hsa-miR-939-3p, hsa-miR-150-5p, hsa-miR-324-3p, hsa-miR-877-5p, hsa-miR-613, hsa-miR-10a-5p, hsa-miR-4312, hsa-miR-4433a-3p, hsa-miR-6515-3p, hsa-miR-4633-5p, hsa-miR-4767, hsa-miR-374a-5p, hsa-miR-4440, hsa-miR-4311, hsa-miR-664a-3p, hsa-miR-486-5p, hsa-miR-132-5p, hsa-miR-4783-3p, hsa-miR-381-3p, hsa-miR-6132, hsa-miR-4665-5p, hsa-miR-3620-5p, hsa-miR-26b-5p, hsa-miR-1182,
hsa-miR-374b-3p, hsa-miR-30b-3p, hsa-miR-4489, hsa-miR-4430, hsa-miR-128-3p, hsa-miR-340-3p, hsa-miR-2861, hsa-miR-4668-3p, hsa-miR-3652, hsa-miR-1228-3p, hsa-miR-665, hsa-miR-4710, hsa-miR-4730, hsa-miR-135a-3p, hsa-miR-198, hsa-miR-3617-3p, hsa-miR-373-3p, hsa-miR-4470, hsa-miR-4499, hsa-miR-378j, hsa-miR-93-5p, hsa-miR-4451, hsa-miR-4484, hsa-miR-376a-5p, hsa-miR-4667-3p,
hsa-miR-5700, hsa-miR-214-5p, hsa-miR-515-3p, hsa-miR-33b-3p, hsa-miR-590-5p, hsa-miR-455-5p, hsa-miR-4508, hsa-miR-4433a-5p, hsa-miR-940, hsa-miR-4655-5p, hsa-miR-3609, hsa-miR-30c-2-3p, hsa-miR-762, hsa-miR-320e, hsa-miR-1305, hsa-miR-638, hsa-miR-211-5p, hsa-miR-548ae-3p, hsa-miR-519e-3p, hsa-miR-328-3p, hsa-miR-758-5p, hsa-miR-640, hsa-miR-362-5p, hsa-miR-301a-3p, hsa-miR-1539,
hsa-miR-98-5p, hsa-miR-4441, hsa-miR-5100, hsa-miR-20a-5p, hsa-miR-659-3p, hsa-miR-29a-3p, hsa-miR-1227-3p, hsa-miR-6125, hsa-miR-1207-3p, hsa-miR-5580-3p, hsa-miR-532-5p, hsa-miR-5787, hsa-miR-320a-3p, hsa-miR-543, hsa-miR-3667-5p, hsa-miR-525-5p, hsa-miR-4513, hsa-miR-1299, hsa-miR-376a-2-5p, hsa-miR-3135b, hsa-miR-4687-3p, hsa-miR-542-5p, hsa-miR-302c-3p, hsa-miR-181c-5p, hsa-miR-409-3p,
hsa-miR-3173-3p, hsa-miR-2467-3p, hsa-miR-551b-3p, hsa-miR-133b, hsa-miR-1915-5p, hsa-miR-4418, hsa-miR-6086, hsa-miR-574-5p, hsa-miR-6090, hsa-miR-378b, hsa-miR-6716-5p, hsa-miR-296-5p, hsa-miR-5696, hsa-miR-208b-3p, hsa-miR-21-5p, hsa-miR-3173-5p, hsa-miR-183-5p, hsa-miR-1914-3p, hsa-miR-513a-5p, hsa-miR-1226-5p, hsa-miR-3935, hsa-miR-4487
